Gene set: Regulation of Lipid Transport (GO:0032368)
Species: Homo sapiens
Database: Enrichr library GO Biological Process 2026
Set type: genes annotated to a Gene Ontology biological process
Resource: http://www.geneontology.org/

Genes (14):
DISP3, GPIHBP1, ITGAV, ITGB3, LRP1, NR1H2, NR1H3, PLA2G7, PPARA, PRKN, REPIN1, SAR1B, SURF4, TMEM97
